CNTN4 (Homo sapiens): relations recorded in MSigDB transcription factor motif sets

CNTN4 has its expression controlled by AR; ESRRA; ETS2; GABPA; GABPB2; HMGA1; LEF1; MAF; MAZ; MYB; NR3C1; ONECUT1; REPIN1; TCF3; VSX1.